# rhizomelic chondrodysplasia punctata

Organism: Drosophila melanogaster
Source: Alliance of Genome Resources disease annotations
Evidence codes: IEA electronic annotation

A chondrodysplasia punctata that is characterized by disproportionately short stature primarily affecting the proximal parts of the extremities, a typical facial appearance including a broad nasal bridge, epicanthus, high-arched palate, dysplastic external ears, and micrognathia, congenital contractures, characteristic ocular involvement, dwarfism, and severe mental retardation with spasticity.

Associated genes (1):
- Agps (Alkylglycerone phosphate synthase): implicated via orthology, IEA based on AGPS (Hsa)

Further genes annotated to more specific terms (5):
- Gnpat (Glyceronephosphate O-acyltransferase)
- Pex5 (Peroxin 5)
- Pex7 (Peroxin 7)
- FarO (Fatty acyl-CoA reductase in oenocytes)
- CG5065 (uncharacterized protein)

Identifier: DOID:2580
Synonyms: chondrodysplasia punctata, rhizomelic form; rhizomelic chondrodysplasia punctatas
Parent terms: is a autosomal recessive disease; is a chondrodysplasia punctata; is a peroxisomal disease
Child terms with annotated genes: rhizomelic chondrodysplasia punctate type 4 (2); rhizomelic chondrodysplasia punctata type 1 (1); rhizomelic chondrodysplasia punctata type 2 (1); rhizomelic chondrodysplasia punctata type 3 (1); rhizomelic chondrodysplasia punctata type 5 (1)
